ClpP/crotonase-like domain
Homo sapiens, Harmonizome dataset InterPro Predicted Protein Domain Annotations

Link: https://www.ebi.ac.uk/interpro/entry/IPR029045
Set type: protein domain
Association: protein-protein domain associations by sequence similarity to domain signatures
Measurement: association by computational motif search

Genes (21):
- ECHDC1 (ethylmalonyl-CoA decarboxylase 1)
- CDYL (chromodomain Y like)
- ACACB (acetyl-CoA carboxylase beta)
- MCCC2 (methylcrotonyl-CoA carboxylase subunit 2)
- CLPP (caseinolytic mitochondrial matrix peptidase proteolytic subunit)
- ECI2 (enoyl-CoA delta isomerase 2)
- CDY2B (chromodomain Y-linked 2B)
- ECHDC3 (enoyl-CoA hydratase domain containing 3)
- ECHS1 (enoyl-CoA hydratase, short chain 1)
- PCCB (propionyl-CoA carboxylase subunit beta)
- AUH (AU RNA binding methylglutaconyl-CoA hydratase)
- RBP3 (retinol binding protein 3)
- CDY1B (chromodomain Y-linked 1B)
- EHHADH (enoyl-CoA hydratase and 3-hydroxyacyl CoA dehydrogenase)
- ECHDC2 (enoyl-CoA hydratase domain containing 2)
- HIBCH (3-hydroxyisobutyryl-CoA hydrolase)
- ECH1 (enoyl-CoA hydratase 1)
- HADHA (hydroxyacyl-CoA dehydrogenase trifunctional multienzyme complex subunit alpha)
- ECI1 (enoyl-CoA delta isomerase 1)
- CDYL2 (chromodomain Y like 2)
- ACACA (acetyl-CoA carboxylase alpha)
